Organism: Homo sapiens
Source: Harmonizome dataset COSMIC Cell Line Gene CNV Profiles
Set type: cell line
Association: gene-cell line associations by copy number variation of gene across cell lines
Measurement: copy number variation by microarray

Low copy number (23):
- ZDHHC21 (zDHHC palmitoyltransferase 21)
- MPDZ (multiple PDZ domain crumbs cell polarity complex component)
- LINC00583 (long independently transcribed non-coding RNA 583)
- GLIS3 (GLIS family zinc finger 3)
- GLIS3-AS1 (GLIS3 antisense RNA 1)
- TYRP1 (tyrosinase related protein 1)
- LURAP1L (leucine rich adaptor protein 1 like)
- ZNG1A (Zn regulated GTPase metalloprotein activator 1A)
- NFIB (nuclear factor I B)
- SMARCA2 (SWI/SNF related BAF chromatin remodeling complex subunit ATPase 2)
- DMRT2 (doublesex and mab-3 related transcription factor 2)
- DMRT3 (doublesex and mab-3 related transcription factor 3)
- DOCK8 (dedicator of cytokinesis 8)
- DOCK8-AS1 (DOCK8 antisense RNA 1)
- DMRT1 (doublesex and mab-3 related transcription factor 1)
- RFX3 (regulatory factor X3)
- KANK1 (KN motif and ankyrin repeat domains 1)
- SNORD27 (small nucleolar RNA, C/D box 27)
- PTPRD (protein tyrosine phosphatase receptor type D)
- OR52N5 (olfactory receptor family 52 subfamily N member 5)
- IZUMO3 (IZUMO family member 3)
- ELAVL2 (ELAV like RNA binding protein 2)
- OR52N1 (olfactory receptor family 52 subfamily N member 1)

Gene list: SW982
disease: synovial sarcoma (Cell Line Ontology, CLO_0009206)
